MTFR1L (Homo sapiens): relations recorded in curated interaction databases

MTFR1L interacts with AIRIM (IntAct/BioGRID) [PMID 32296183]; AKAP1 (BioGRID) [PMID 34079125]; ANKRD11 (IntAct/BioGRID) [PMID 32296183]; ARMC1 (IntAct/BioGRID) [PMID 25416956, 26871637, 31515488]; C6orf141 (IntAct/BioGRID) [PMID 28514442, 33961781]; CATSPERE (BioGRID) [PMID 33961781]; CBY1 (IntAct/BioGRID) [PMID 27173435]; CCT8L2 (BioGRID) [PMID 33961781]; CFAP184 (BioGRID) [PMID 33961781]; CGN (IntAct/BioGRID) [PMID 27173435]; CLEC16A (BioGRID) [PMID 36538041]; CLEC2B (BioGRID) [PMID 33961781]; CNOT2 (IntAct/BioGRID) [PMID 32296183]; CUL3 (BioGRID) [PMID 35563538]; EFHC1 (IntAct/BioGRID) [PMID 32296183]; EGLN3 (IntAct/BioGRID) [PMID 26972000]; ELOB (BioGRID) [PMID 31253590]; ESR2 (BioGRID) [PMID 29509190]; FAS (BioGRID) [PMID 34917906]; FBXO10 (BioGRID) [PMID 33961781]; FIS1 (BioGRID) [PMID 32877691]; GHITM (IntAct/BioGRID) [PMID 28514442, 33961781]; GIGYF1 (IntAct/BioGRID) [PMID 27173435]; GOLGA6L2 (BioGRID) [PMID 33961781]; HAUS2 (BioGRID) [PMID 23443559].
MTFR1L interacts with HSCB (IntAct/BioGRID) [PMID 28380382]; HTRA2 (IntAct/BioGRID) [PMID 31617661]; INPP5E (IntAct/BioGRID) [PMID 27173435]; KCTD3 (IntAct/BioGRID) [PMID 27173435]; KIF13B (IntAct/BioGRID) [PMID 27173435]; KSR1 (IntAct/BioGRID) [PMID 27173435]; LRIG1 (IntAct/BioGRID) [PMID 28514442, 33961781]; MAGEA12 (IntAct/BioGRID) [PMID 25416956, 26871637]; MRPL12 (IntAct/BioGRID) [PMID 28514442, 33961781]; MTCH1 (BioGRID) [PMID 32877691]; MTCH2 (BioGRID) [PMID 32877691]; OCIAD1 (BioGRID) [PMID 32877691]; OLFM4 (IntAct/BioGRID) [PMID 26186194, 28514442, 33961781]; PDE3A (BioGRID) [PMID 33961781]; PFDN1 (BioGRID) [PMID 33961781]; PFDN2 (BioGRID) [PMID 33961781]; PFDN4 (IntAct/BioGRID) [PMID 28514442, 33961781]; PHB2 (BioGRID) [PMID 34079125]; PIP (BioGRID) [PMID 33961781]; PRG2 (IntAct/BioGRID) [PMID 26186194, 28514442, 33961781]; QKI (BioGRID) [PMID 33961781]; RHOT2 (BioGRID) [PMID 32877691]; RMDN3 (BioGRID) [PMID 32877691]; S100A2 (BioGRID) [PMID 33961781]; S100P (BioGRID) [PMID 33961781].
MTFR1L interacts with SDF4 (IntAct/BioGRID) [PMID 26186194, 28514442, 33961781]; SKP2 (IntAct/BioGRID) [PMID 28514442, 33961781]; SLC25A46 (BioGRID) [PMID 32877691]; TACR3 (BioGRID) [PMID 33961781]; TRIM67 (BioGRID) [PMID 36215168]; XPO1 (BioGRID) [PMID 26673895]; YWHAE (BioGRID) [PMID 35271311]; YWHAZ (BioGRID) [PMID 35271311]; ZBTB21 (IntAct/BioGRID) [PMID 27173435]; ZNF76 (IntAct/BioGRID) [PMID 32296183].